Organism: Danio rerio
Source: Gene Ontology annotations
Aspect: biological process
Evidence codes: IBA biological aspect of ancestor; IDA direct assay

Genes annotated directly (1):
- uspl1 (ubiquitin specific peptidase like 1): involved in, IDA PMID:22878415; IBA

Genes annotated directly: involved in, IBA (6):
senp2 senp3a senp5 senp6a senp7b si:dkey-100n23.3

GO term: protein desumoylation
The process in which a SUMO protein (small ubiquitin-related modifier) is cleaved from its target protein.
Identifier: GO:0016926
Synonyms: desumoylation; protein desumolation
Parent terms: is a peptidyl-lysine modification; is a protein modification by small protein removal
